Gene list: GOMF_DYNEIN_COMPLEX_BINDING
Species: Mus musculus
Database: MSigDB 2026.2.Mm, GO molecular function
Description: dynein complex binding
Exact source: GO:0070840

Members (25):
Bcl2l11, Bicd1, Cenpf, Numa1, Cfap73, Gsk3b, Katna1, Apc, Kash5, Dctn6, Tpr, Bicd2, Gpsm2, Cfap100, Dnaaf1, Fmr1, Snca, Atmin, Smc3, Dnaaf8, Hdac6, Rab29, Ppp1r42, Katnb1, Pafah1b1
